# autosomal recessive intellectual developmental disorder 82

Organism: Xenopus tropicalis
Source: Alliance of Genome Resources disease annotations
Evidence codes: IEA electronic annotation

An autosomal recessive intellectual developmental disorder characterized by global developmental delay with motor and speech delay, variably impaired intellectual development, and behavioral abnormalities has material basis in homozygous mutation in the NSUN6 gene on chromosome 10p12.

Associated genes (1):
- nsun6 (NOP2/Sun RNA methyltransferase 6): implicated via orthology, IEA based on NSUN6 (Hsa)

Identifier: DOID:0060947
Parent terms: is a autosomal recessive intellectual developmental disorder
